# starch binding

Organism: Sus scrofa
Source: Gene Ontology annotations
Aspect: molecular function
Evidence codes: IEA electronic annotation

Binding to starch.

Genes annotated directly (3):
- GPCPD1 (glycerophosphocholine phosphodiesterase 1): enables, IEA
- STBD1 (starch binding domain 1): enables, IEA
- EPM2A (EPM2A glucan phosphatase, laforin): enables, IEA

Identifier: GO:2001070
Parent terms: is a polysaccharide binding
